Transcription factor: PKNOX2 (PBX/knotted 1 homeobox 2)
Species: Homo sapiens
Database: ChEA3 tissue library, skin
Content: genes co-expressed with the factor in samples of this tissue

Co-expressed genes (300):
STUM, RP11-578F21.4, HOXB13, GNLY, HLA-V, TRBV2, ADAP1, NDP, MC2R, SRRM4, PDE10A, DISP2, MROH7, DMRTC1, KIR2DS3, FAM9A, POU2AF1, ZNF585B, RP11-483E23.2, TRBV14, LST1, HMGB1P17, RP11-814E24.1, PLCXD3, SBK1,
AGO2, MECOM, BLK, DBH, CCL17, KCNJ6, GSG1L, AC019206.1, ANKRD30BL, IL17REL, TRGV4, TNFRSF18, CLEC4G, FUT7, HLA-F, TRBJ1-1, BORCS8, HK3, MEIS2, C20orf204, IL9R, NRN1, RASAL3, TNR, TNFRSF4,
CSMD1, AC079753.4, CD300E, FAM169BP, BTBD19, TARM1, FNIP2, IGSF9, GABRA2, TMCO5B, ARL10, GAD2, AC079248.1, ADGRF2P, RP11-844G16.1, ALOX15, GRM2, TTLL5, SARDH, PCSK5, FCGR2C, SPOCK2, TSPAN32, SCN2B, ADGRG5,
TRAV35, S1PR4, LSAMP, PLCB2, TRBV1, TCF21, GOLGA2P9, NUPR1, GOLGA6L2, TRAV6, SEPTIN7P2, RP11-692E14.1, SHANK1, MUC6, DLGAP3, TRIM15, HSPA7, ALOX5, CCDC13, KDELR1, TYMP, KCNK6, PPIAL4G, FMNL1, KSR2,
TMC8, TMC6, SLC12A5, ARHGEF1, SLC4A5, DMRTC1B, PLEKHA6, PIK3R5, C11orf21, RNF166, SPMAP2, POU5F1P3, ONECUT1, GAK, IL4I1, RBM47, CD99P1, SOCS1, TBC1D10C, ZNF316, MYO7A, DUX4L21, FCN1, UBASH3A, FGD3,
DUX4L25, RP11-274B21.12, ARHGAP45, PRR21, RP11-466P24.5, RP11-472E5.3, CAPN15, UNC13D, MYO15B, CCDC88B, GOT2P1, ITGAM, FAM90A13, SIRPG, ARHGAP4, NRROS, CLUHP11, DRD5P2, SLC17A7, CORO7, SH2D2A, KRT26, MYO1G, EHBP1L1, PSTPIP1,
IL13, PGGHG, ITGB2, KMT2D, NTNG2, EYA3, RP11-351O1.3, TPCN2, SHISAL2A, JAK3, CT476828.20, NPHP4, LLNLF-173C4.1, TCIRG1, SBNO2, ZFHX3, RNFT2, REPS2, ACAP1, SLC12A9, GMIP, TNFRSF14, PRSS53, NLRC5, CYBC1,
KIR3DL2, TRBJ1-4, RP11-492C2.1, AKNA, OR2W1, CHFR, ARHGAP9, MYLK3, CYTH4, OR6S1, SPI1, STAB1, NLRC3, LIMD2, AP2A2, ABHD17A, FERMT3, ABR, PIPSL, RP11-188C12.2, RIN3, GRK2, KBTBD13, CTC-339O9.2, ELOA3P,
KCNG2, CSTPP1, PDE3B, RP11-746M1.8, ITGAX, SAMHD1, RP11-52B19.8, DUX4L4, KCNAB2, SCART1, SHANK3, EHMT1, TRAV8-4, CICP3, RP11-822E23.5, ARHGAP30, MICAL3, CORO1A, TTC7B, MYO9B, ZFYVE28, MLLT6, PIK3R6, IL2RG, NUTM2B,
TEDC1, SLC25A1P1, SLCO2B1, SIGLEC1, D2HGDH, CABP1, EML3, TNK2, LILRB2, P2RY8, RP11-323K10.1, PDP2, ARHGEF10L, TUBGCP6, CROCC, C1QTNF1, BRF1, SLC12A7, FGD2, RGS12, PSD4, RP11-15J23.1, AC134915.1, DOT1L, ZZEF1,
DIP2A, PLEKHM1P1, LTBP3, ITPKB, TSPAN7, PDX1, CCDC88C, CLCN7, WDFY4, FAM157A, GRAMD4, ARHGAP42P3, MAPK8IP3, NEFLP1, PTP4A3, MIPEPP2, HDAC4, ITGB7, C9orf152, SLAMF1, TRPS1, HRH2, PRKCB, KMT2B, SPN,
STK10, PPP6R2, WDR81, AP5B1, BAHCC1, ABCA7, RTEL1-TNFRSF6B, APOBR, TRPM2, MTCO2P20, LARP7P2, TRBJ1-2, ARRB1, TTYH2, ZNF276, MYO1F, CTD-2197M16.1, NCSTNP1, MROH1, CCR12P, PTPN7, MUC3A, TAMALIN, TRAJ24, AC005255.6
